phytanic acid metabolic process
Macaca mulatta, Gene Ontology annotations

The chemical reactions and pathways involving phytanic acid.

Identifier: GO:1903512
Synonyms: phytanic acid metabolism
Parent terms: is a long-chain fatty acid metabolic process; is a methyl-branched fatty acid metabolic process
Aspect: biological process
Evidence codes: IEA electronic annotation

Genes annotated directly (2):
- ABCD3 (ATP binding cassette subfamily D member 3): involved in, IEA
- HACL1 (2-hydroxyacyl-CoA lyase 1): involved in, IEA
